L-serine transmembrane transporter activity
Arabidopsis thaliana, Gene Ontology annotations

Enables the transfer of L-serine from one side of a membrane to the other. L-serine is the L-enantiomer of 2-amino-3-hydroxypropanoic acid.

Identifier: GO:0015194
Parent terms: is a L-amino acid transmembrane transporter activity
Aspect: molecular function
Evidence codes: IMP mutant phenotype

Genes annotated directly (1):
- AAP1 (amino acid permease 1): enables, IMP PMID:25005136
